regulation of non-canonical wnt signaling pathway
Homo sapiens, Harmonizome dataset GO Biological Process Annotations

Any process that modulates the frequency, rate or extent of non-canonical Wnt signaling pathway. (Gene Ontology, GO_2000050)

Link: http://amigo.geneontology.org/amigo/term/GO:2000050
Set type: biological process
Association: gene-biological process associations from curated gene annotations
Measurement: association by literature curation

Genes (16):
ANKRD6 GPC3 IFT80 MLLT3 LRP6 ABL2 NPHP3 ABL1 SFRP2 SFRP5 DAB2 SFRP1 ZNRF3 RSPO1 NKD1 DACT1
